# metalloendopeptidase activity

Organism: Gallus gallus
Source: Gene Ontology annotations
Aspect: molecular function
Evidence codes: IBA biological aspect of ancestor; IDA direct assay; IEA electronic annotation; IMP mutant phenotype; ISS sequence or structural similarity

Catalysis of the hydrolysis of internal, alpha-peptide bonds in a polypeptide chain by a mechanism in which water acts as a nucleophile, one or two metal ions hold the water molecule in place, and charged amino acid side chains are ligands for the metal ions.

Genes annotated directly (8):
- ACE (angiotensin I converting enzyme): enables, ISS
- ADAMTSL2L (ADAMTS like 2-like): enables, IBA
- MMP2 (matrix metallopeptidase 2): enables, IDA (occurs in pharyngeal arch; occurs in heart) PMID:10820319; IMP (occurs in mesenchymal stem cell) PMID:17604018; IDA (occurs in limb mesenchyme; occurs in mesenchymal stem cell) PMID:20828368; IEA; 2 more
- PAPPA (pappalysin 1): enables, IBA
- PAPPA2 (pappalysin 2): enables, IBA
- PITRM1 (pitrilysin metallopeptidase 1): enables, IBA; IEA
- TRABD2A (TraB domain containing 2A): enables, IBA; IEA
- TRABD2B (TraB domain containing 2B): enables, IBA; IEA

Genes annotated directly: enables, IEA; IBA (73):
A0A8V0Y120, A0A8V1A4K2, ADAM10, ADAM11, ADAM12, ADAM17, ADAM19, ADAM20, ADAM20L, ADAM22, ADAM23, ADAM32, ADAM32L1, ADAM32L2, ADAM33, ADAM8, ADAM9, ADAM9L, ADAMDEC1, ADAMTS1, ADAMTS10, ADAMTS12, ADAMTS13, ADAMTS14, ADAMTS15,
ADAMTS17, ADAMTS18, ADAMTS19, ADAMTS2, ADAMTS20, ADAMTS4, ADAMTS5, ADAMTS6, ADAMTS7, ADAMTS8, ADAMTS9, AFG3L2, ECE1, ECE2, ECEL1, IDE, KEL, LOC423176, LOC428867, MBTPS2, MEP1A, MEP1B, MIPEP, MMEL1, MMP1,
MMP10, MMP11, MMP13, MMP15, MMP16, MMP17, MMP23A, MMP24, MMP27, MMP28, MMP7, MMP9, NLN, NRDC, OMA1, PHEX, PMPCB, SPG7, SPRTN, THOP1, TLL1, TLL2, ZMPSTE24

Genes annotated directly: enables, IEA (7):
ADAMTS3, ATP23, LMLN, LOC121108129, LOC424199, MME, YME1L1

Shown not to apply (1):
- ADAMTSL2 (ADAMTS like 2): enables, IBA

Identifier: GO:0004222
Parent terms: is a endopeptidase activity; is a metallopeptidase activity
